Organism: Homo sapiens
Source: ChEA3 tissue library, hematopoietic
Content: genes co-expressed with the factor in samples of this tissue

Co-expressed genes (300):
DUSP1, FOSB, ZFP36, JUN, KLF6, IER2, PPP1R15A, JUNB, TSC22D3, MCL1, KLF4, KLF2, CSRNP1, PTGER4, NFKBIZ, JUND, TRIB1, EGR1, ATF3, MYO15B, CH507-42P11.8, MYADM, ANXA1, ITGB2, VIM,
PPP1R15B, VSIR, AOAH, RHOB, UBC, LRCH4, PARP10, ADGRE5, BTG2, NPEPL1, CCNL1, ARHGAP4, AIFM3, OTUD1, MIDN, NFKBIA, HDAC10, HLA-E, CCDC88B, FGD3, ATG16L2, TNFAIP3, ARHGAP45, MYO1F, FOSL2,
MID1IP1, PER1, ARHGEF1, TCIRG1, BTG1, CITED2, STAC3, PLCB2, RP11-488L18.4, GADD45B, MEF2D, NR4A1, FMNL1, PRAM1, ACAP1, GAA, PLXNB2, SUN2, CICP14, TLR2, RGCC, WAS, GRN, INPPL1, IRS2,
FGR, SRSF5, H1-10, OSBPL5, ADAM8, SOCS3, RASGRP2, STAT6, GMIP, MAPK8IP3, LTB4R2, MBD6, TGOLN2, ZFAND5, RGS14, SASH3, SSH3, SGK1, KCNQ1, ARHGAP33, APOBR, TCF3P1, STX11, PREX1, FRAT1,
ZFP36L2, BCL6, H3-3B, EFHD2, CARD9, FBRS, HLA-B, CFP, HOXA6, SPI1, RP1-229K20.5, TREM1, BRD2, PLK3, LYZ, CCL3, TBC1D9B, RIN3, ZC3H12A, DDX3X, CORO1A, SH3BP1, CLASRP, PTK2B, DGKZ,
CTSZ, PSTPIP1, BAHCC1, PARVG, CHMP1B, RP3-431A14.4, GAS7, AHNAK, GRK2, SLC38A10, JMJD7-PLA2G4B, RP11-1212A22.1, TYK2, ARRB2, RNF166, DMXL2, ARHGAP9, MYO18A, ANAPC2, PNPLA2, TLR4, ARAP1, ELF4, TUBGCP6, AC093162.5,
SYTL1, SIGIRR, ZYX, SIPA1, VCAN, MAN2C1, LMF2, TP53I13, MAN2B1, TBC1D10C, ACADVL, OS9, FES, C11orf21, PIM3, LENG8, RP11-12A2.1, NBEAL2, NFAM1, SLC25A47P1, STX16, EIF1, HK3, HLA-A, ARHGAP30,
RGL2, AP5B1, CLCN7, MAFB, ACAP3, PARP8, PTPN6, CYBA, KDM2A, ATF6B, DOCK2, ITGAM, CNPY3, MS4A6A, RP5-966M1.6, SLC25A29, SIRPB2, AHR, TRBJ1-6, TBXAS1, CSF3R, RELT, AKAP17A, PKD1P1, SIRPA,
EMILIN2, RP11-848G14.5, APLP2, HLA-C, HCAR3, WASH5P, AF011889.5, MLLT6, STX16-NPEPL1, HSH2D, TRA2B, MYO1G, HOMER3, IRAK3, KCNAB2, NR4A2, CYTH4, PBXIP1, MARK2, HOXA5, AKIRIN2, PTP4A1, PI4KA, AKNA, RPS6KA4,
CTSS, DNM1P32, TMEM170B, DOK2, PILRB, ARRDC1, SF1, THEMIS2, CXCR6, SRRM2, HOXA9, TEPSIN, LIMD2, DLG4, HCLS1, PITPNM1, TYROBP, CST3, RHPN1, ARHGEF10L, GSDMD, HOXB3, SLC75A1, UNC93B1, SERTAD2,
MPEG1, RP11-958N24.1, CTSD, MFSD1, P2RY4, EREG, PIWIL4, IL13RA1, NCF1C, IL10RA, SRGN, PRR14, ICAM3, TAGAP, NLRP1, HSPA1B, TPP1, FCGR1CP, CIMAP1B, MS4A14, MYO7B, KB-1572G7.5, ZAP70, CHD3, PVRIG,
ZNF316, CARD19, CRIP1, IL2RB, GRAMD4, HTR7, ABCD1, IFFO2, NRXN2, NCOR2, CHPF2, ETS2, RHOT2, CTSA, DEF6, ANKRD13D, CTC-224D3.1, USF2, MYO9B, H2BC20P, NFIL3, FUT4, RNF44, CBX4, IRF2BP2

Transcription factor: FOS (Fos proto-oncogene, AP-1 transcription factor subunit)
